Gastric H(+)/K(+) ATPase (Proton pump)
Therapeutic Target Database, successful target

Gene: ATP4A; ATP4B
Synonyms: Proton pump; Potassium-transporting ATPase
Function: Proton pump of the stomach. Exchanges potassium from the intestinal lumen with cytoplasmic hydronium and is the enzyme primarily responsible for the acidification of the stomach contents and the activation of the digestive enzyme pepsin.

Drugs by highest clinical status
Approved: Omeprazole (modulator); Vonoprazan (modulator); Esomeprazole (modulator); Pantoprazole (modulator); Dexlansoprazole (modulator)
Phase 3: RQ-00000004 (modulator)
Phase 2: YH-4808 (modulator); S-tenatoprazole (modulator); AZD-0865 (modulator)
Discontinued in Preregistration: LEMINOPRAZOLE (modulator)
Discontinued in Phase 3: SKF-96067 (modulator); PUMAPRAZOLE (modulator)
Discontinued in Phase 2: AR-H047108 (modulator); TY-11345 (modulator); SORAPRAZAN (modulator)
Discontinued in Phase 1: SKF-97574 (modulator); CS-526 (modulator)
Terminated: SK&F-95601 (modulator); Saviprazole (modulator)
Investigative: YH-1238 (modulator)
